pituitary adenoma 5
Rattus norvegicus, Alliance of Genome Resources disease annotations

A pituitary adenoma characterized by development of different types of familial or sporadic pituitary adenomas that has material basis in heterozygous mutation in the CDH23 gene on chromosome 10q22.1.

Identifier: DOID:0112008
Synonyms: PITA5; pituitary adenoma 5, multiple types
Parent terms: is a pituitary adenoma
Evidence codes: IEA electronic annotation

Associated genes (1):
- Cdh23 (cadherin-related 23): implicated via orthology, IEA based on CDH23 (Hsa)
